Organism: Homo sapiens
Source: GenCC gene-disease validity submissions

Genes (1):
- NUBPL (NUBP iron-sulfur cluster assembly factor, mitochondrial): strong (autosomal recessive, Labcorp Genetics (formerly Invitae)) PMID:20818383 PMID:22072591; definitive (autosomal recessive, G2P); strong (autosomal recessive, PanelApp Australia) PMID:20818383 PMID:22826544

Disease: mitochondrial complex I deficiency, nuclear type 21
Identifier: MONDO:0032625
